Organism: Rattus norvegicus
Source: Gene Ontology annotations
Aspect: biological process
Evidence codes: IBA biological aspect of ancestor; IDA direct assay; IEA electronic annotation; IGI genetic interaction; IMP mutant phenotype; ISO sequence orthology; ISS sequence or structural similarity

Genes annotated directly (87):
- Ptger2 (prostaglandin E receptor 2): involved in, IDA PMID:11755240
- Cdk5r1 (cyclin-dependent kinase 5 regulatory subunit 1): involved in, IDA PMID:16192386
- Mtor (mechanistic target of rapamycin kinase): involved in, IMP PMID:19474323
- Nqo1 (NAD(P)H quinone dehydrogenase 1): involved in, IMP PMID:12603827
- Egr1 (early growth response 1): involved in, IMP PMID:21451041
- Tgfb2 (transforming growth factor, beta 2): involved in, ISS; ISO
- Atf4 (activating transcription factor 4): involved in, ISS; IEA; ISO
- Gsk3b (glycogen synthase kinase 3 beta): involved in, IMP PMID:16765055; IMP PMID:20841359; IBA; IEA
- Casp9 (caspase 9): acts upstream of or within, ISO | involved in, IBA
- Rilpl1 (Rab interacting lysosomal protein-like 1): involved in, IDA (part of cellular response to oxidative stress) PMID:19607794
- Rhoa (ras homolog family member A): involved in, IMP PMID:17425560
- Prnp (prion protein): involved in, IEA; ISO
- Pin1 (peptidylprolyl cis/trans isomerase, NIMA-interacting 1): involved in, IMP PMID:16504941
- Foxo3 (forkhead box O3): involved in, IEA; ISO
- Il1b (interleukin 1 beta): involved in, IMP PMID:23262920
- Optn (optineurin): involved in, IMP PMID:25385380
- Mapk8 (mitogen-activated protein kinase 8): involved in, IMP PMID:12534344
- Il18 (interleukin 18): involved in, IMP PMID:17188500
- Pcsk9 (proprotein convertase subtilisin/kexin type 9): involved in, IDA PMID:17051583; IEA; ISO
- Lcn2 (lipocalin 2): involved in, IMP PMID:30574656
- Ptger3 (prostaglandin E receptor 3): involved in, IDA PMID:19555672
- Ripk1 (receptor interacting serine/threonine kinase 1): involved in, IMP PMID:32308116
- Ager (advanced glycosylation end product-specific receptor): involved in, IMP PMID:22717618
- Hrk (harakiri, BCL2 interacting protein): involved in, IMP PMID:17428807
- Faslg (Fas ligand): involved in, IMP PMID:9858598
- Hdac4 (histone deacetylase 4): involved in, IMP PMID:23925573
- Nupr1 (nuclear protein 1, transcriptional regulator): involved in, IMP PMID:28694771
- Mir210 (microRNA 210): involved in, IMP PMID:24089674
- Myb (MYB proto-oncogene, transcription factor): involved in, IMP PMID:15470138
- Cdc42 (cell division cycle 42): involved in, IMP PMID:17161586
- Ncf2 (neutrophil cytosolic factor 2): involved in, IMP PMID:18675340
- Bdnf (brain-derived neurotrophic factor): involved in, IMP PMID:11050383
- Tnfrsf1a (TNF receptor superfamily member 1A): involved in, IMP PMID:22522145
- Mir200a (microRNA 200a): involved in, IDA (part of cellular response to amyloid-beta) PMID:29358553
- Tnf (tumor necrosis factor): involved in, IMP PMID:14999074; IMP PMID:23262920; IEA; ISO
- Kcnma1 (potassium calcium-activated channel subfamily M alpha 1): involved in, IMP PMID:23653329
- Nf1 (neurofibromin 1): acts upstream of or within, ISO | involved in, ISS
- St8sia2 (ST8 alpha-N-acetyl-neuraminide alpha-2,8-sialyltransferase 2): involved in, IDA PMID:14635225
- Mir96 (microRNA 96): involved in, IDA PMID:25419419
- Ppp2r2b (protein phosphatase 2, regulatory subunit B, beta): involved in, IDA PMID:18940801
- Ccr5 (C-C motif chemokine receptor 5): involved in, IMP PMID:19034668
- Ptprf (protein tyrosine phosphatase, receptor type, F): involved in, IMP PMID:10699984
- Mybl2 (MYB proto-oncogene like 2): involved in, IMP PMID:15470138
- Bace1 (beta-secretase 1): involved in, IEA; ISO
- Gapdh (glyceraldehyde-3-phosphate dehydrogenase): involved in, IDA (part of cellular response to oxidative stress) PMID:19607794
- Grik5 (glutamate ionotropic receptor kainate type subunit 5): involved in, IMP PMID:17639597
- Mir144 (microRNA 144): involved in, IGI with Fpr2 (occurs in brain) PMID:30511586
- Map2k4 (mitogen activated protein kinase kinase 4): involved in, IMP PMID:12514131
- Nqo2 (N-ribosyldihydronicotinamide:quinone dehydrogenase 2): involved in, IMP PMID:20861374
- Phb1 (prohibitin 1): acts upstream of, ISO
- Grik2 (glutamate ionotropic receptor kainate type subunit 2): involved in, IMP PMID:17639597
- Pitx3 (paired-like homeodomain 3): involved in, IDA PMID:18385323
- Epha7 (Eph receptor A7): acts upstream of or within, ISO | involved in, ISS
- Nox1 (NADPH oxidase 1): involved in, IMP PMID:25617620
- Bbc3 (Bcl-2 binding component 3): involved in, ISS; ISO
- Itga1 (integrin subunit alpha 1): involved in, IMP PMID:14991844
- Casp2 (caspase 2): involved in, IMP PMID:12067235; IBA
- Atf2 (activating transcription factor 2): involved in, IMP PMID:19255142
- Ddit3 (DNA-damage inducible transcript 3): involved in, IMP PMID:28694771; ISS; IEA; ISO
- Casp3 (caspase 3): involved in, IMP PMID:18404518; IBA
- Cdk5 (cyclin-dependent kinase 5): involved in, IDA PMID:16192386
- Map2k7 (mitogen activated protein kinase kinase 7): involved in, IMP PMID:12514131
- Fas (Fas cell surface death receptor): involved in, IMP PMID:23940767
- Grn (granulin precursor): involved in, ISS; ISO
- Ube2m (ubiquitin-conjugating enzyme E2M): involved in, IMP PMID:14557245
- Gch1 (GTP cyclohydrolase 1): involved in, IMP PMID:31210282
- Pawr (pro-apoptotic WT1 regulator): involved in, IMP PMID:11323519; IBA
- Aimp2 (aminoacyl tRNA synthetase complex-interacting multifunctional protein 2): acts upstream of or within, IDA PMID:20823226
- Pak3 (p21 (RAC1) activated kinase 3): involved in, IMP PMID:12890786
- Egln1 (egl-9 family hypoxia-inducible factor 1): involved in, IDA PMID:10386996
- Casp8 (caspase 8): involved in, IMP PMID:10197541; IBA
- Aifm1 (apoptosis inducing factor, mitochondria associated 1): involved in, IMP PMID:20177052
- Gsk3a (glycogen synthase kinase 3 alpha): involved in, IMP PMID:20841359; IBA; IEA
- Jun (Jun proto-oncogene, AP-1 transcription factor subunit): involved in, IMP PMID:12514131; IMP PMID:15664113; IMP PMID:19255142
- Hdac3 (histone deacetylase 3): involved in, IMP PMID:21289184
- Htr2a (5-hydroxytryptamine receptor 2A): involved in, IMP PMID:16504407
- Chmp2a (charged multivesicular body protein 2A): involved in, IMP PMID:14557245
- Ccl3 (C-C motif chemokine ligand 3): involved in, ISS; IEA; ISO
- Bax (BCL2 associated X, apoptosis regulator): acts upstream of or within, ISO | involved in, ISS; IBA; ISO
- Fis1 (fission, mitochondrial 1): involved in, IMP PMID:18940801
- Nos1 (nitric oxide synthase 1): acts upstream of, ISO
- Traf7 (TNF receptor associated factor 7): involved in, IMP PMID:30100091
- Atm (ATM serine/threonine kinase): acts upstream of or within, ISO | involved in, IMP PMID:20502937
- Casp6 (caspase 6): involved in, IMP PMID:11433428; IBA
- Cdc34 (cell division cycle 34, ubiquitin conjugating enzyme): involved in, IMP PMID:12401444
- Map3k11 (mitogen-activated protein kinase kinase kinase 11): involved in, IMP PMID:11416147
- Abl1 (ABL proto-oncogene 1, non-receptor tyrosine kinase): acts upstream of or within, ISO | involved in, IMP PMID:18559370

Genes annotated directly: involved in, ISO (6):
Srpk2, Tfap2b, Tfap2a, Ctnnb1, App, Mir98

Genes annotated directly: acts upstream of or within, ISO (10):
Musk, Ascl1, Rapsn, Bag1, Nr3c1, Agrn, Tp53, Fgfr3, Bcl2l11, Pmaip1

Genes annotated directly: involved in, IBA (5):
- Casp7 (caspase 7)
- Mcl1 (MCL1 apoptosis regulator, BCL2 family member)
- Casp14 (caspase 14)
- Casp12 (caspase 12)
- Cflar (CASP8 and FADD-like apoptosis regulator)

Further genes annotated to more specific terms (8):
Ptger4, Ptgs2, Ar, Src, Mmp2, Adcy10, Ralbp1, Fbxw7

GO term: positive regulation of neuron apoptotic process
Any process that activates or increases the frequency, rate or extent of cell death of neurons by apoptotic process.
Identifier: GO:0043525
Synonyms: positive regulation of programmed cell death, neurons; up regulation of neuron apoptosis; up-regulation of neuron apoptosis; upregulation of neuron apoptosis
Parent terms: is a positive regulation of apoptotic process; is a regulation of neuron apoptotic process
Regulates: positively regulates neuron apoptotic process
Child terms with annotated genes: positive regulation of hippocampal neuron apoptotic process (5); positive regulation of oxidative stress-induced neuron intrinsic apoptotic signaling pathway (5); positive regulation of outer hair cell apoptotic process (2)
